Gene set: HCC1806
Species: Homo sapiens
Database: Harmonizome dataset DepMap CRISPR Gene Dependency
Link: https://depmap.org/portal/cell_line/ACH-000624
Set type: cell line
Association: gene-cell line associations by sensitivity of cell line to gene knockdown
Measurement: relative cell proliferation

Genes (176):
CHMP1B, EME1, IVNS1ABP, FITM2, ERN2, SPATA31A1, CEMIP2, SUCO, SCX, OXER1, DEAF1, TBK1, CHADL, SCFD2, SLC30A3, RNH1, LEO1, NCDN, RASA4B, ALDH16A1, MKRN2, KHSRP, KGD4, RBM26, NKTR,
INPP5K, MAPRE3, BCAP31, ZC3HC1, MUS81, C11orf91, WRN, PURB, FOXD4L5, OR6B3, ASF1A, ANKS1A, TMEM209, KHK, NFKBIA, CHP2, ATAD5, MYL6, RAB18, TRIM54, PSPN, AKT1S1, IST1, RBM18, POTEM,
LCE3C, IKBKG, NOSIP, PUM1, MLEC, NTHL1, TBC1D20, WBP4, THAP7, ZNF219, USB1, CXCL6, SCAF4, BIRC2, FZR1, LCE1D, GOLT1B, RNASEH2B, CD46, NCOA5, G6PD, CAB39, SUCLA2, TXNDC17, GOLGA8M,
VPS36, SPDYA, OR52B6, ZNF479, INCA1, CCDC51, RBMS2, HTN1, RELT, CLIC6, CTDSPL2, YLPM1, RBIS, AGBL5, XCL1, DCP2, TMEM42, PHLDA1, ANAPC13, GABRB3, NET1, BLM, ERCC6L, SNX17, FBXW7,
KEAP1, UBE3A, STK17A, SNRPA, QPRT, CEP152, TMIE, CDH3, SGO2, KRTAP19-1, TENT4A, SLX4, TPK1, ITPK1, HERC2, DLD, OR6B2, RNASEH2C, GOLT1A, ZNF638, POLR3D, OR52E2, CXXC1, PPARGC1B, C15orf61,
PLEKHM1, TCTN3, C19orf25, SOX15, LRRC26, ZC3H4, CD2BP2, LRRC55, TRAF2, RBM6, KRTAP9-8, RPL3L, CPAP, NACAD, CACNG1, ABCA13, RHBDF2, SBK1, BMP8A, ATP1B3, ZNF273, C6orf47, TRIP12, EMP2, ZNF551,
CCDC144A, DHX35, XPO6, ZNF142, LIPT2, SUCLG1, LRRC7, MIF, BRAP, ZRANB2, IQCJ, ELN, SORD, VWC2, SPOP, COQ10B, TIMM17A, RMI2, GLMN, USP1, ZNF658, NKAIN1, GPATCH1, PRKD2, MMP3,
PQBP1
